Disease: pontocerebellar hypoplasia type 6
Species: Homo sapiens
Database: Alliance of Genome Resources disease annotations
Description: A pontocerebellar hypoplasia that is characterized by olivopontocerebellar hypoplasia and developmental delay, has material basis in autosomal recessive inheritance of mutation in the RARS2 gene.
Identifier: DOID:0060275
Synonyms: fatal infantile encephalopathy with mitochondrial respiratory chain defects; PCH6; RARS2-RELATED CONDITION
Parent terms: is a pontocerebellar hypoplasia
Evidence codes: IAGP association of genotype and phenotype; IEA electronic annotation

Associated genes (1):
- RARS2 (arginyl-tRNA synthetase 2, mitochondrial): implicated, IAGP | implicated via orthology, IEA based on MSR1 (Sce)
